Organism: Homo sapiens
Source: Harmonizome dataset Pathway Commons Protein-Protein Interactions
Set type: interacting protein
Association: protein-protein associations from low-throughput or high-throughput protein-protein interaction data
Measurement: association by data aggregation

Genes (15):
MYD88, MED28, NCK1, IKBKB, HTT, SKIL, CHUK, UBC, MAP3K7, SFN, KHDRBS1, SUV39H2, IKBKG, IRAK4, IRAK1

Gene set: SASH1
SAM and SH3 domain containing 1.  (NCBI Entrez Gene Database, 23328)
Link: http://www.ncbi.nlm.nih.gov/gene/23328
